Achromatic retinal patches
Homo sapiens, Human Phenotype Ontology gene annotations

Areas of the retina lacking pigmentation. Punched out areas of chorioretinal hypopigmentation less than 1 disk diameter in size and tending to be located in the midperiphery of the retina.

Identifier: HP:0009727
Synonyms: Punched out areas of chorioretinal hypopigmentation
Parent terms: is a Fundus hypopigmentation

Genes with this phenotype in their diseases (3):
- IFNG (interferon gamma): tuberous sclerosis 2 (OMIM:613254)
- TSC1 (TSC complex subunit 1): tuberous sclerosis 1 (OMIM:191100)
- TSC2 (TSC complex subunit 2): tuberous sclerosis 2 (OMIM:613254)
